Organism: Homo sapiens
Source: miEAA, NPInter mature

microRNAs (1):
hsa-miR-21-3p

microRNA set: circRNA-ACAP2
